SNRPC (Homo sapiens): relations recorded in curated interaction databases

SNRPC interacts with ACIN1 (BioGRID) [PMID 35271311]; ACTMAP (IntAct/BioGRID) [PMID 32296183]; ACTR1B (BioGRID) [PMID 29884807]; ADAR (BioGRID) [PMID 35271311]; AGGF1 (IntAct/BioGRID) [PMID 22365833]; AKAP8 (BioGRID) [PMID 35271311]; AKAP8L (IntAct/BioGRID) [PMID 32296183, 35271311]; AKT1S1 (BioGRID) [PMID 35271311]; ALYREF (BioGRID) [PMID 35271311]; ANKRD10 (IntAct/BioGRID) [PMID 32296183]; APOBEC3D (BioGRID) [PMID 33961781]; APOBEC3F (BioGRID) [PMID 33961781]; ARGLU1 (IntAct/BioGRID) [PMID 30698747, 33961781]; ARHGAP9 (IntAct/BioGRID) [PMID 32296183]; ARIH2 (BioGRID) [PMID 31253590]; ARL6IP4 (BioGRID) [PMID 35271311]; ATF1 (BioGRID) [PMID 29884807, 35271311]; ATG16L1 (BioGRID) [PMID 30196744]; BAG4 (IntAct/BioGRID) [PMID 32296183, 34133714]; BAP1 (BioGRID) [PMID 35446349]; BARD1 (BioGRID) [PMID 22990118]; BCAS2 (IntAct/BioGRID) [PMID 32296183, 35271311]; BCLAF1 (BioGRID) [PMID 33961781, 35271311]; BOLL (IntAct/BioGRID) [PMID 32296183]; BRD4 (BioGRID) [PMID 35987950].
SNRPC interacts with C1orf131 (BioGRID) [PMID 35271311]; CAMK4 (IntAct/BioGRID) [PMID 32707033]; CAND1 (IntAct/BioGRID) [PMID 21145461]; CAPZB (BioGRID) [PMID 35271311]; CARM1 (BioGRID) [PMID 26344197]; CCDC12 (BioGRID) [PMID 35271311]; CD2BP2 (BioGRID) [PMID 35271311]; CD81 (BioGRID) [PMID 23463506]; CDC25B (BioGRID) [PMID 35271311]; CDC40 (BioGRID) [PMID 33961781, 35271311]; CDC5L (BioGRID) [PMID 35271311]; CDC73 (BioGRID) [PMID 35271311]; CDK10 (IntAct/BioGRID) [PMID 32707033]; CHEK2 (BioGRID) [PMID 35271311]; CHTOP (BioGRID) [PMID 35271311]; CIT (BioGRID) [PMID 31586073]; CLK3 (BioGRID) [PMID 33961781]; CMTR2 (BioGRID) [PMID 33961781, 35271311]; COIL (BioGRID) [PMID 33961781]; COPS5 (IntAct/BioGRID) [PMID 21145461]; COPS6 (IntAct/BioGRID) [PMID 21145461]; CPSF1 (BioGRID) [PMID 35271311]; CPSF2 (BioGRID) [PMID 35271311]; CPSF6 (BioGRID) [PMID 35271311]; CPSF7 (BioGRID) [PMID 34133714].
SNRPC interacts with CREM (IntAct/BioGRID) [PMID 32296183]; CRNKL1 (BioGRID) [PMID 33961781, 35271311]; CSTF2 (BioGRID) [PMID 35271311]; CTNNBL1 (BioGRID) [PMID 35271311]; CTR9 (BioGRID) [PMID 35271311]; CUL1 (IntAct/BioGRID) [PMID 21145461]; CUL2 (IntAct/BioGRID) [PMID 21145461]; CUL3 (IntAct/BioGRID) [PMID 21145461]; CUL4B (IntAct/BioGRID) [PMID 21145461]; CUL5 (IntAct/BioGRID) [PMID 21145461]; CWC15 (BioGRID) [PMID 35271311]; CYSRT1 (IntAct/BioGRID) [PMID 32296183]; DAZAP2 (IntAct/BioGRID) [PMID 32296183]; DCAF4 (BioGRID) [PMID 37689310]; DCUN1D1 (IntAct/BioGRID) [PMID 21145461]; DDA1 (BioGRID) [PMID 37689310]; DDX17 (BioGRID) [PMID 29884807, 35271311]; DDX20 (BioGRID) [PMID 35271311]; DDX21 (BioGRID) [PMID 35271311]; DDX23 (BioGRID) [PMID 35271311]; DDX39A (BioGRID) [PMID 35271311]; DDX39B (BioGRID) [PMID 35271311]; DDX3X (BioGRID) [PMID 35271311]; DDX42 (IntAct/BioGRID) [PMID 22365833, 35271311]; DDX5 (BioGRID) [PMID 29884807, 35271311].
SNRPC interacts with DHX16 (BioGRID) [PMID 33961781]; DHX8 (BioGRID) [PMID 35271311]; DHX9 (BioGRID) [PMID 29884807, 35271311]; DIDO1 (BioGRID) [PMID 35271311]; DKC1 (BioGRID) [PMID 33961781]; DMRTB1 (BioGRID) [PMID 34133714]; DNAJC17 (BioGRID) [PMID 35271311]; E2F1 (BIND) [PMID 12629508]; E2F4 (BIND) [PMID 11799066]; ECM1 (IntAct/BioGRID) [PMID 32296183]; EFTUD2 (BioGRID) [PMID 35271311]; EIF4A3 (BioGRID) [PMID 35271311]; EIF4ENIF1 (BioGRID) [PMID 35271311]; ELAVL1 (BioGRID) [PMID 35271311]; ERH (BioGRID) [PMID 35271311]; ESR1 (BioGRID) [PMID 23403292]; EWSR1 (BioGRID/HPRD) [PMID 10827180, 29884807]; EXOSC8 (IntAct/BioGRID) [PMID 25416956, 32296183, 34133714]; EYA2 (IntAct/BioGRID) [PMID 32296183]; FAM168A (IntAct/BioGRID) [PMID 25416956, 31515488]; FAM168B (IntAct/BioGRID) [PMID 32296183]; FHL3 (IntAct/BioGRID) [PMID 32296183]; FIP1L1 (BioGRID) [PMID 35271311]; FLI1 (HPRD) [PMID 10827180]; FUBP1 (IntAct/BioGRID) [PMID 32296183].
SNRPC interacts with FUS (BioGRID) [PMID 29884807, 35271311]; FZR1 (BioGRID) [PMID 33306668]; GABARAP (IntAct) [PMID 20562859]; GABARAPL1 (IntAct) [PMID 20562859]; GABARAPL2 (IntAct) [PMID 20562859]; GATA4 (BioGRID) [PMID 35182466]; GEMIN2 (BioGRID) [PMID 35271311]; GEMIN4 (BioGRID) [PMID 35271311]; GEMIN5 (BioGRID) [PMID 35271311]; GEMIN6 (BioGRID) [PMID 35271311]; GEMIN8 (BioGRID) [PMID 35271311]; GIGYF1 (IntAct/BioGRID) [PMID 32296183]; GIGYF2 (IntAct/BioGRID) [PMID 16120600, 33961781]; GNPAT (BioGRID) [PMID 33961781]; GOLGA2 (IntAct/BioGRID) [PMID 25416956]; GPATCH8 (BioGRID) [PMID 33961781]; H3C1 (BioGRID) [PMID 26527279]; H3C10 (BioGRID) [PMID 26527279]; H3C11 (BioGRID) [PMID 26527279]; H3C12 (BioGRID) [PMID 26527279]; H3C2 (BioGRID) [PMID 26527279]; H3C3 (BioGRID) [PMID 26527279]; H3C4 (BioGRID) [PMID 26527279]; H3C6 (BioGRID) [PMID 26527279]; H3C7 (BioGRID) [PMID 26527279].
SNRPC interacts with H3C8 (BioGRID) [PMID 26527279]; H4C1 (BioGRID) [PMID 30804502]; H4C11 (BioGRID) [PMID 30804502]; H4C12 (BioGRID) [PMID 30804502]; H4C13 (BioGRID) [PMID 30804502]; H4C14 (BioGRID) [PMID 30804502]; H4C15 (BioGRID) [PMID 30804502]; H4C16 (BioGRID) [PMID 30804502]; H4C2 (BioGRID) [PMID 30804502]; H4C3 (BioGRID) [PMID 30804502]; H4C4 (BioGRID) [PMID 30804502]; H4C5 (BioGRID) [PMID 30804502]; H4C6 (BioGRID) [PMID 30804502]; H4C8 (BioGRID) [PMID 30804502]; H4C9 (BioGRID) [PMID 30804502]; HABP4 (BioGRID) [PMID 33961781]; HCFC1 (BioGRID) [PMID 35271311]; HEXIM1 (BioGRID) [PMID 29845934]; HNRNPA0 (BioGRID) [PMID 35271311]; HNRNPA1 (BioGRID) [PMID 35271311]; HNRNPA2B1 (BioGRID) [PMID 35271311]; HNRNPA3 (BioGRID) [PMID 35271311]; HNRNPAB (BioGRID) [PMID 35271311]; HNRNPC (BioGRID) [PMID 33961781, 35271311]; HNRNPD (IntAct/BioGRID) [PMID 22365833, 35271311].
SNRPC interacts with HNRNPDL (IntAct/BioGRID) [PMID 32296183, 35271311]; HNRNPF (IntAct/BioGRID) [PMID 22365833]; HNRNPH1 (IntAct/BioGRID) [PMID 32296183]; HNRNPH2 (IntAct/BioGRID) [PMID 22365833]; HNRNPL (BioGRID) [PMID 35271311]; HNRNPM (BioGRID) [PMID 35271311]; HNRNPR (BioGRID) [PMID 35271311]; HNRNPU (BioGRID) [PMID 35271311]; HNRNPUL1 (IntAct/BioGRID) [PMID 22365833]; HNRNPUL2 (BioGRID) [PMID 35271311]; HOXA1 (IntAct/BioGRID) [PMID 32296183]; HSD17B14 (IntAct/BioGRID) [PMID 25416956, 32296183]; IFIT1 (IntAct/BioGRID) [PMID 21642987]; IFIT2 (IntAct/BioGRID) [PMID 21642987]; IFIT3 (IntAct/BioGRID) [PMID 21642987]; IGF2BP1 (BioGRID) [PMID 35271311]; IGF2BP3 (BioGRID) [PMID 35271311]; IK (BioGRID) [PMID 35271311]; ILF2 (BioGRID) [PMID 35271311]; ILF3 (IntAct/BioGRID) [PMID 22365833, 35271311]; INTS11 (IntAct/BioGRID) [PMID 32296183]; ISY1 (BioGRID) [PMID 35271311]; IWS1 (BioGRID) [PMID 35271311]; JMJD7 (IntAct/BioGRID) [PMID 32296183]; KHDRBS1 (BioGRID) [PMID 35271311].
SNRPC interacts with KHDRBS3 (IntAct/BioGRID) [PMID 22365833]; KIF14 (BioGRID) [PMID 31586073]; KIF23 (BioGRID) [PMID 31586073]; KIN (BioGRID) [PMID 35271311]; KLF1 (IntAct/BioGRID) [PMID 32296183]; KLHL8 (BioGRID) [PMID 33961781, 35271311]; KRT31 (BioGRID) [PMID 34133714]; KRTAP11-1 (IntAct/BioGRID) [PMID 32296183]; KRTAP13-2 (IntAct/BioGRID) [PMID 32296183]; KRTAP19-2 (IntAct/BioGRID) [PMID 32296183]; KRTAP19-5 (IntAct/BioGRID) [PMID 32296183]; KRTAP19-6 (IntAct/BioGRID) [PMID 32296183]; KRTAP21-2 (IntAct/BioGRID) [PMID 32296183]; KRTAP22-1 (BioGRID) [PMID 32296183]; KRTAP6-2 (IntAct/BioGRID) [PMID 32296183]; KRTAP6-3 (BioGRID) [PMID 32296183]; KRTAP7-1 (IntAct/BioGRID) [PMID 32296183]; KRTAP8-1 (IntAct/BioGRID) [PMID 32296183]; LARP1 (BioGRID) [PMID 33961781]; LARP7 (BioGRID) [PMID 35271311]; LEO1 (BioGRID) [PMID 35271311]; LIN28A (IntAct) [PMID 34816099]; LSM2 (BioGRID) [PMID 29395067, 35271311]; LSM4 (BioGRID) [PMID 35271311]; LSM5 (BioGRID) [PMID 35271311].
SNRPC interacts with LSM6 (BioGRID) [PMID 35271311]; LSM7 (BioGRID) [PMID 35271311]; LUC7L (BioGRID) [PMID 35271311]; LUC7L3 (BioGRID) [PMID 35271311]; MACF1 (BioGRID) [PMID 35271311]; MAGED1 (IntAct/BioGRID) [PMID 25416956, 32296183]; MAGOH (BioGRID) [PMID 35271311]; MAP1LC3A (IntAct) [PMID 20562859]; MAP1LC3B (IntAct) [PMID 20562859]; MAP4K5 (IntAct/BioGRID) [PMID 32707033]; MAPT (IntAct) [PMID 35063084]; MATR3 (BioGRID) [PMID 26344197, 29884807]; METTL27 (IntAct/BioGRID) [PMID 32296183]; MFAP1 (BioGRID) [PMID 35271311]; MGAT5B (BioGRID) [PMID 32296183]; MKRN3 (IntAct/BioGRID) [PMID 32296183]; MORF4L1 (BioGRID) [PMID 35271311]; MOV10 (BioGRID) [PMID 22658674]; MRPL53 (BioGRID) [PMID 22939629]; MYC (BioGRID) [PMID 21150319, 35013218]; MYCN (BioGRID) [PMID 35013218]; NCAPH2 (IntAct/BioGRID) [PMID 25416956]; NCBP1 (IntAct/BioGRID) [PMID 32960270, 33961781, 35271311]; NCBP2 (BioGRID) [PMID 35271311]; NCBP3 (BioGRID) [PMID 33961781, 35271311].
SNRPC interacts with NCKIPSD (IntAct/BioGRID) [PMID 32296183]; NCOA1 (BioGRID) [PMID 33961781]; NCOA5 (BioGRID) [PMID 33961781]; NDUFA2 (BioGRID) [PMID 22939629]; NDUFA7 (BioGRID) [PMID 22939629]; NEDD8 (IntAct/BioGRID) [PMID 21145461]; NGB (BioGRID) [PMID 31405213]; NIN (BioGRID) [PMID 33961781]; NKAP (BioGRID) [PMID 35271311]; NKTR (BioGRID) [PMID 35271311]; NR2C2 (BioGRID) [PMID 30463901]; NSRP1 (BioGRID) [PMID 35271311]; NUDCD2 (BioGRID) [PMID 32665550]; NUP35 (BioGRID) [PMID 32344865]; NUPR1 (BioGRID) [PMID 32780723]; NXF1 (BioGRID) [PMID 22658674]; OBSCN (IntAct/BioGRID) [PMID 32707033]; ODAM (IntAct/BioGRID) [PMID 32296183]; OFD1 (IntAct/BioGRID) [PMID 26638075]; P4HA1 (BioGRID) [PMID 35271311]; PABPN1 (BioGRID) [PMID 35271311]; PAF1 (BioGRID) [PMID 35271311]; PARD3B (BioGRID) [PMID 35271311]; PAXBP1 (BioGRID) [PMID 35271311]; PHB1 (BioGRID) [PMID 27025967].
SNRPC interacts with PHF3 (BioGRID) [PMID 35271311]; PLA2G10 (IntAct/BioGRID) [PMID 32296183]; PLEKHA4 (BioGRID) [PMID 31091453]; PLRG1 (BioGRID) [PMID 35271311]; PNN (BioGRID) [PMID 33961781, 35271311]; POLR2A (BioGRID) [PMID 29884807, 35271311]; POLR2B (BioGRID) [PMID 35271311]; POLR2C (BioGRID) [PMID 35271311]; POLR2D (BioGRID) [PMID 35271311]; POLR2E (BioGRID) [PMID 35271311]; POLR2G (BioGRID) [PMID 35271311]; POLR2J (BioGRID) [PMID 35271311]; POLR2K (BioGRID) [PMID 35271311]; POLR2L (BioGRID) [PMID 35271311]; PPIE (BioGRID) [PMID 35271311]; PPIH (BioGRID) [PMID 35271311]; PPIL1 (BioGRID) [PMID 35271311]; PPP1R10 (BioGRID) [PMID 35271311]; PPP1R8 (BioGRID) [PMID 35271311]; PPP2R5A (BioGRID) [PMID 35271311]; PPRC1 (BioGRID) [PMID 33961781]; PPWD1 (BioGRID) [PMID 35271311]; PQBP1 (BioGRID) [PMID 35271311]; PRC1 (BioGRID) [PMID 31586073]; PRDM14 (IntAct/BioGRID) [PMID 32296183].
SNRPC interacts with PRKACG (IntAct/BioGRID) [PMID 32707033]; PRP4K (BioGRID) [PMID 35271311]; PRPF19 (BioGRID) [PMID 35271311]; PRPF3 (BioGRID) [PMID 22939629, 35271311]; PRPF31 (BioGRID) [PMID 35271311]; PRPF38A (BioGRID) [PMID 35271311]; PRPF4 (BioGRID) [PMID 35271311]; PRPF40A (BioGRID) [PMID 35271311]; PRPF6 (BioGRID) [PMID 35271311]; PRPF8 (BioGRID) [PMID 35271311]; PRR20A (BioGRID) [PMID 32296183]; PRR20B (BioGRID) [PMID 32296183]; PRR20C (BioGRID) [PMID 32296183]; PRR20D (IntAct/BioGRID) [PMID 32296183]; PRR20E (BioGRID) [PMID 32296183]; PSMA3 (IntAct/BioGRID) [PMID 25416956]; QKI (BioGRID) [PMID 34133714]; RALY (BioGRID) [PMID 33961781, 35271311]; RAMAC (IntAct/BioGRID) [PMID 32296183]; RBBP6 (BioGRID) [PMID 35271311]; RBFOX2 (IntAct/BioGRID) [PMID 22365833, 34133714]; RBM10 (IntAct/BioGRID) [PMID 22365833]; RBM11 (IntAct/BioGRID) [PMID 25416956]; RBM22 (BioGRID) [PMID 35271311]; RBM25 (BioGRID) [PMID 33961781, 35271311].
SNRPC interacts with RBM39 (BioGRID) [PMID 28302793]; RBM4 (IntAct/BioGRID) [PMID 22365833]; RBM7 (BioGRID) [PMID 33961781, 35271311]; RBM8A (BioGRID) [PMID 35271311]; RBMS1 (BioGRID) [PMID 22939629]; RBMX (BioGRID) [PMID 35271311]; RBMXL1 (BioGRID) [PMID 33961781]; RBPMS (IntAct/BioGRID) [PMID 25416956, 32296183, 34133714]; RC3H2 (BioGRID) [PMID 30209976]; RERE (IntAct/BioGRID) [PMID 32296183]; RFX6 (IntAct/BioGRID) [PMID 25416956]; RIOK2 (IntAct/BioGRID) [PMID 32707033]; RNF31 (IntAct/BioGRID) [PMID 25416956]; RNF43 (BioGRID) [PMID 34702444]; RNPS1 (BioGRID) [PMID 33961781, 35271311]; RNU1-1 (BioGRID) [PMID 29884807]; RPP14 (BioGRID) [PMID 33961781]; RPP40 (BioGRID) [PMID 33961781]; RPRD1B (BioGRID) [PMID 35271311]; RPRD2 (BioGRID) [PMID 35271311]; RUNX1 (IntAct/BioGRID) [PMID 32296183]; SAFB (BioGRID) [PMID 35271311]; SAFB2 (BioGRID) [PMID 35271311]; SAP18 (BioGRID) [PMID 35271311]; SARNP (BioGRID) [PMID 22939629].
SNRPC interacts with SART1 (BioGRID) [PMID 35271311]; SCAF11 (BioGRID) [PMID 35271311]; SCAF4 (BioGRID) [PMID 35271311]; SEC23B (IntAct/BioGRID) [PMID 32296183]; SETD2 (BioGRID) [PMID 35271311]; SF3A1 (BioGRID) [PMID 35271311]; SF3A2 (IntAct/BioGRID) [PMID 17332742, 26344197, 35271311]; SF3A3 (BioGRID) [PMID 26344197, 35271311]; SF3B2 (BioGRID) [PMID 35271311]; SF3B3 (BioGRID) [PMID 35271311]; SF3B4 (BioGRID) [PMID 35271311]; SF3B6 (BioGRID) [PMID 35271311]; SKIC8 (BioGRID) [PMID 35271311]; SLIRP (BioGRID) [PMID 22939629]; SMN1 (BioGRID) [PMID 35271311]; SMN2 (BioGRID) [PMID 35271311]; SMNDC1 (BioGRID) [PMID 35271311]; SMU1 (BioGRID) [PMID 35271311]; SNRNP200 (BioGRID) [PMID 35271311]; SNRNP40 (BioGRID) [PMID 35271311, 37689310]; SNRNP70 (IntAct/DIP/BioGRID/HPRD) [PMID 9826776, 19325628, 28514442, 29802200, 29884807, 33961781 and 1 more]; SNRPA (BioGRID) [PMID 29884807, 33961781, 35271311]; SNRPA1 (BioGRID) [PMID 22939629, 35271311]; SNRPB (IntAct/DIP/BioGRID) [PMID 19325628, 22939629, 29884807, 33961781, 35271311]; SNRPB2 (BioGRID) [PMID 35271311].
SNRPC interacts with SNRPD1 (IntAct/DIP/BioGRID) [PMID 19325628, 29884807, 33961781, 35271311]; SNRPD2 (IntAct/DIP/BioGRID) [PMID 19325628, 29884807, 33961781, 35271311]; SNRPD3 (IntAct/DIP/BioGRID) [PMID 19325628, 29884807, 33961781, 35271311]; SNRPE (IntAct/DIP/BioGRID) [PMID 19325628, 22939629, 33961781, 35271311]; SNRPF (IntAct/DIP/BioGRID) [PMID 19325628, 28514442, 33961781, 35271311]; SNRPG (IntAct/DIP/BioGRID) [PMID 19325628, 28514442, 33961781]; SNRPGP15 (IntAct/BioGRID) [PMID 28514442, 33961781]; SNRPN (IntAct/BioGRID) [PMID 28514442, 33961781]; SNU13 (BioGRID) [PMID 35271311]; SNW1 (BioGRID) [PMID 35271311]; SON (BioGRID) [PMID 35271311]; SPAG8 (IntAct/BioGRID) [PMID 25416956, 32296183]; SREK1 (BioGRID) [PMID 33961781]; SRPK1 (IntAct/BioGRID) [PMID 32707033, 33961781, 35271311]; SRPK2 (IntAct/BioGRID) [PMID 23602568, 32707033, 33961781]; SRPK3 (IntAct/BioGRID) [PMID 23602568, 32707033]; SRPRB (BioGRID) [PMID 22939629]; SRRM1 (BioGRID) [PMID 16159877, 35271311]; SRRM2 (BioGRID) [PMID 16159877, 22939629, 33961781, 35271311]; SRRT (BioGRID) [PMID 33961781, 35271311]; SRSF1 (BioGRID) [PMID 33961781, 35271311]; SRSF10 (BioGRID) [PMID 33961781]; SRSF4 (BioGRID) [PMID 35271311]; SRSF8 (BioGRID) [PMID 33961781]; SRSF9 (BioGRID) [PMID 35271311].
SNRPC interacts with SS18L1 (IntAct/BioGRID) [PMID 25416956]; SSRP1 (BioGRID) [PMID 35271311]; STAU1 (BioGRID) [PMID 35271311]; STH (IntAct/BioGRID) [PMID 32296183]; STOM (BioGRID) [PMID 22939629]; STRAP (BioGRID) [PMID 35271311]; SUGP1 (BioGRID) [PMID 35271311]; SUPT16H (BioGRID) [PMID 35271311]; SUPT4H1 (BioGRID) [PMID 35271311]; SUPT5H (BioGRID) [PMID 35271311]; SUPT6H (BioGRID) [PMID 35271311]; SYNCRIP (BioGRID) [PMID 33961781, 35271311]; TAF15 (BioGRID) [PMID 29884807, 35271311]; TARDBP (BioGRID) [PMID 35271311]; TASOR (BioGRID) [PMID 35271311]; TBCK (IntAct/BioGRID) [PMID 32707033]; TBK1 (BioGRID) [PMID 37506885]; TCERG1 (BioGRID) [PMID 35271311]; TENT5A (BioGRID) [PMID 32296183]; TERF2IP (BioGRID) [PMID 35271311]; TGS1 (BioGRID) [PMID 33961781, 35271311]; THOC1 (BioGRID) [PMID 35271311]; THOC5 (BioGRID) [PMID 35271311]; THOC7 (BioGRID) [PMID 35271311]; THRAP3 (BioGRID) [PMID 33961781, 35271311].
SNRPC interacts with THY1 (BioGRID) [PMID 22939629]; TIA1 (IntAct) [PMID 12486009]; TIPARP (BioGRID) [PMID 35439318]; TLE3 (BioGRID) [PMID 37689310]; TLE5 (IntAct/BioGRID) [PMID 25416956, 32296183]; TNIP2 (BioGRID) [PMID 27609421]; TNNC2 (BioGRID) [PMID 33961781]; TOE1 (BioGRID) [PMID 33961781]; TOMM40 (BioGRID) [PMID 22939629]; TOP1 (BioGRID) [PMID 35271311]; TOX4 (BioGRID) [PMID 35271311]; TRA2A (BioGRID) [PMID 33961781, 35271311]; TRA2B (BioGRID) [PMID 35271311]; TRIB3 (IntAct/BioGRID) [PMID 32296183]; TRIM11 (BioGRID) [PMID 34767673]; TXN (BioGRID) [PMID 35271311]; TXNL4A (BioGRID) [PMID 35271311]; UBQLN2 (BioGRID) [PMID 33277362]; UFSP1 (IntAct/BioGRID) [PMID 32296183]; ULK3 (IntAct/BioGRID) [PMID 32707033]; UPF1 (BioGRID) [PMID 33961781]; USP39 (BioGRID) [PMID 35271311]; VRK2 (BioGRID) [PMID 35271311]; WDR37 (BioGRID) [PMID 35271311]; WDR5 (BioGRID) [PMID 33022573].
SNRPC interacts with WDR77 (IntAct/BioGRID) [PMID 22365833]; WDR82 (BioGRID) [PMID 35271311]; WDR83 (IntAct/BioGRID) [PMID 22365833]; WRAP53 (BioGRID) [PMID 22939629]; WWOX (IntAct/BioGRID) [PMID 32296183]; WWP2 (IntAct/BioGRID) [PMID 25416956, 31048545, 32296183]; XAB2 (BioGRID) [PMID 35271311]; YBX1 (BioGRID) [PMID 35271311]; YLPM1 (BioGRID) [PMID 35271311]; YTHDC1 (BioGRID) [PMID 35271311]; ZBTB2 (BioGRID) [PMID 33301849]; ZC3H11A (BioGRID) [PMID 35271311]; ZC3H14 (BioGRID) [PMID 33961781]; ZC3H18 (BioGRID) [PMID 29298432, 33961781, 35271311]; ZCCHC8 (BioGRID) [PMID 33961781, 35271311]; ZFR (BioGRID) [PMID 33961781]; ZMAT2 (BioGRID) [PMID 35271311]; ZNF207 (BioGRID) [PMID 35271311]; ZNF318 (BioGRID) [PMID 35271311]; ZNF326 (BioGRID) [PMID 35271311]; ZNF638 (BioGRID) [PMID 35271311]; ZRANB1 (BioGRID) [PMID 35944360].
SNRPC is in a complex with ACIN1 (CORUM) [PMID 12226669]; ALYREF (CORUM) [PMID 12226669]; AQR (CORUM) [PMID 12226669]; BCAS2 (CORUM) [PMID 12226669]; BUD13 (CORUM) [PMID 12226669]; BUD31 (CORUM) [PMID 12226669]; CACTIN (CORUM) [PMID 12226669]; CD2BP2 (CORUM) [PMID 12226669]; CDC40 (CORUM) [PMID 12226669]; CDC5L (CORUM) [PMID 12226669]; CDK12 (CORUM) [PMID 12226669]; CFAP20 (CORUM) [PMID 12226669]; CIRBP (CORUM) [PMID 12226669]; CPSF6 (CORUM) [PMID 12226669]; CRNKL1 (CORUM) [PMID 12226669]; CTNNBL1 (CORUM) [PMID 12226669]; CWC15 (CORUM) [PMID 12226669]; CWC22 (CORUM) [PMID 12226669]; DDX17 (CORUM) [PMID 12226669]; DDX23 (CORUM) [PMID 12226669]; DDX39B (CORUM) [PMID 12226669]; DDX3X (CORUM) [PMID 12226669]; DDX41 (CORUM) [PMID 12226669]; DDX46 (CORUM) [PMID 12226669]; DDX5 (CORUM) [PMID 12226669].
SNRPC is in a complex with DHX15 (CORUM) [PMID 12226669]; DHX16 (CORUM) [PMID 12226669]; DHX38 (CORUM) [PMID 12226669]; DHX8 (CORUM) [PMID 12226669]; DHX9 (CORUM) [PMID 12226669]; DNAJC8 (CORUM) [PMID 12226669]; EFTUD2 (CORUM) [PMID 12226669]; EIF4A3 (CORUM) [PMID 12226669]; ESS2 (CORUM) [PMID 12226669]; HTATSF1 (CORUM) [PMID 12226669]; IGF2BP3 (CORUM) [PMID 12226669]; IK (CORUM) [PMID 12226669]; ISY1 (CORUM) [PMID 12226669]; LSM2 (CORUM) [PMID 12226669]; LSM3 (CORUM) [PMID 12226669]; LSM4 (CORUM) [PMID 12226669]; LSM6 (CORUM) [PMID 12226669]; LSM7 (CORUM) [PMID 12226669]; LUC7L3 (CORUM) [PMID 12226669]; MAGOH (CORUM) [PMID 12226669]; MFAP1 (CORUM) [PMID 12226669]; MOV10 (CORUM) [PMID 12226669]; MTREX (CORUM) [PMID 12226669]; NCBP1 (CORUM) [PMID 12226669]; NCBP2 (CORUM) [PMID 12226669].
SNRPC is in a complex with NUDT21 (CORUM) [PMID 12226669]; PABPC1 (CORUM) [PMID 12226669]; PAXBP1 (CORUM) [PMID 12226669]; PLRG1 (CORUM) [PMID 12226669]; PPIE (CORUM) [PMID 12226669]; PPIH (CORUM) [PMID 12226669]; PPIL1 (CORUM) [PMID 12226669]; PPIL2 (CORUM) [PMID 12226669]; PPIL3 (CORUM) [PMID 12226669]; PPM1G (CORUM) [PMID 12226669]; PPWD1 (CORUM) [PMID 12226669]; PRP4K (CORUM) [PMID 12226669]; PRPF18 (CORUM) [PMID 12226669]; PRPF19 (CORUM) [PMID 12226669]; PRPF3 (CORUM) [PMID 12226669]; PRPF31 (CORUM) [PMID 12226669]; PRPF4 (CORUM) [PMID 12226669]; PRPF40A (CORUM) [PMID 12226669]; PRPF6 (CORUM) [PMID 12226669]; PRPF8 (CORUM) [PMID 12226669]; PUF60 (CORUM) [PMID 12226669]; RBM15 (CORUM) [PMID 12226669]; RBM17 (CORUM) [PMID 12226669]; RBM22 (CORUM) [PMID 12226669]; RBM25 (CORUM) [PMID 12226669].
SNRPC is in a complex with RBM39 (CORUM) [PMID 12226669]; RBM8A (CORUM) [PMID 12226669]; RNPS1 (CORUM) [PMID 12226669]; SART1 (CORUM) [PMID 12226669]; SF1 (CORUM) [PMID 12226669]; SF3A1 (CORUM) [PMID 12226669]; SF3A2 (CORUM) [PMID 12226669]; SF3A3 (CORUM) [PMID 12226669]; SF3B1 (CORUM) [PMID 12226669]; SF3B2 (CORUM) [PMID 12226669]; SF3B3 (CORUM) [PMID 12226669]; SF3B4 (CORUM) [PMID 12226669]; SF3B6 (CORUM) [PMID 12226669]; SLU7 (CORUM) [PMID 12226669]; SMNDC1 (CORUM) [PMID 12226669]; SMU1 (CORUM) [PMID 12226669]; SNRNP200 (CORUM) [PMID 12226669]; SNRNP27 (CORUM) [PMID 12226669]; SNRNP40 (CORUM) [PMID 12226669]; SNRNP70 (IntAct/CORUM) [PMID 12226669, 14681455, 21113136, 30765414, 33677607]; SNRPA (IntAct/CORUM) [PMID 12226669, 14681455, 21113136, 30765414, 33677607]; SNRPA1 (CORUM) [PMID 12226669]; SNRPB (IntAct/CORUM) [PMID 12226669, 14681455, 21113136, 30765414, 33677607]; SNRPB2 (CORUM) [PMID 12226669]; SNRPD1 (IntAct/CORUM) [PMID 12226669, 14681455, 21113136, 30765414, 33677607].
SNRPC is in a complex with SNRPD2 (IntAct/CORUM) [PMID 12226669, 14681455, 21113136, 30765414, 33677607]; SNRPD3 (IntAct/CORUM) [PMID 12226669, 14681455, 21113136, 30765414, 33677607]; SNRPE (IntAct/CORUM) [PMID 12226669, 14681455, 21113136, 30765414, 33677607]; SNRPF (IntAct/CORUM) [PMID 12226669, 14681455, 21113136, 30765414, 33677607]; SNRPG (IntAct/CORUM) [PMID 12226669, 14681455, 21113136, 30765414, 33677607]; SNU13 (CORUM) [PMID 12226669]; SNW1 (CORUM) [PMID 12226669]; SPEN (CORUM) [PMID 12226669]; SRRM1 (CORUM) [PMID 12226669]; SRRM2 (CORUM) [PMID 12226669]; SRRT (CORUM) [PMID 12226669]; SRSF1 (CORUM) [PMID 12226669]; SRSF11 (CORUM) [PMID 12226669]; SRSF2 (CORUM) [PMID 12226669]; SRSF3 (CORUM) [PMID 12226669]; SRSF4 (CORUM) [PMID 12226669]; SRSF5 (CORUM) [PMID 12226669]; SRSF6 (CORUM) [PMID 12226669]; SRSF7 (CORUM) [PMID 12226669]; SRSF9 (CORUM) [PMID 12226669]; SYF2 (CORUM) [PMID 12226669]; TCERG1 (CORUM) [PMID 12226669]; TFIP11 (CORUM) [PMID 12226669]; THOC1 (CORUM) [PMID 12226669]; THOC2 (CORUM) [PMID 12226669].
SNRPC is in a complex with THOC3 (CORUM) [PMID 12226669]; THOC5 (CORUM) [PMID 12226669]; THOC6 (CORUM) [PMID 12226669]; THOC7 (CORUM) [PMID 12226669]; TRA2B (CORUM) [PMID 12226669]; TRIR (CORUM) [PMID 12226669]; TXNL4A (CORUM) [PMID 12226669]; U2AF1 (CORUM) [PMID 12226669]; U2AF2 (CORUM) [PMID 12226669]; U2SURP (CORUM) [PMID 12226669]; USP39 (CORUM) [PMID 12226669]; VIRMA (CORUM) [PMID 12226669]; WBP11 (CORUM) [PMID 12226669]; WTAP (CORUM) [PMID 12226669]; XAB2 (CORUM) [PMID 12226669]; ZNF207 (CORUM) [PMID 12226669].